Organism: Homo sapiens
Source: miEAA, NPInter mature

microRNAs (23):
hsa-miR-195-3p, hsa-miR-3666, hsa-miR-449b-3p, hsa-miR-454-3p, hsa-miR-152-3p, hsa-miR-449a, hsa-miR-424-5p, hsa-miR-301b-3p, hsa-miR-15b-5p, hsa-miR-34c-5p, hsa-miR-4262, hsa-miR-130b-3p, hsa-miR-503-3p, hsa-miR-543, hsa-miR-4295, hsa-miR-16-1-3p, hsa-miR-497-3p, hsa-miR-301a-3p, hsa-miR-34a-3p, hsa-miR-130a-3p, hsa-miR-19b-1-5p, hsa-miR-379-3p, hsa-miR-181b-3p

microRNA set: SOGA2
